Phenotype: Flat acetabular roof
Species: Homo sapiens
Database: Human Phenotype Ontology gene annotations
Description: Flattening of the superior part of the acetabulum, which is a cup-shaped cavity at the base of the hipbone into which the ball-shaped head of the femur fits. The acetabular roof thereby appears horizontal rather than arched, as it normally does.
Identifier: HP:0003180
Synonyms: Acetabular angle flat; Flat acetabular roofs; Flattened acetabular roof; Horizontal acetabulae; Horizontal acetabular roof; Horizontal acetabular roofs
Parent terms: is a Abnormal acetabulum morphology

Genes with this phenotype in their diseases (30):
- BGN (biglycan): X-linked spondyloepimetaphyseal dysplasia (OMIM:300106)
- BNIP1 (BCL2 interacting protein 1): spondyloepiphyseal dysplasia, Holling type (OMIM:621345, 2/2)
- CANT1 (calcium activated nucleotidase 1): multiple epiphyseal dysplasia 7 (OMIM:617719, 2/2); Desbuquois dysplasia 1 (OMIM:251450)
- CCN2 (cellular communication network factor 2): kyphomelic dysplasia (OMIM:211350)
- CEP120 (centrosomal protein 120): short-rib thoracic dysplasia 13 with or without polydactyly (OMIM:616300)
- CHD4 (chromodomain helicase DNA binding protein 4): Sifrim-Hitz-Weiss syndrome (OMIM:617159)
- COG1 (component of oligomeric golgi complex 1): COG1-CDG (ORPHA:263508, occasional)
- COL2A1 (collagen type II alpha 1 chain): spondyloperipheral dysplasia (OMIM:271700, 1/1); Torrance type platyspondylic dysplasia (OMIM:151210); Spondyloepiphyseal dysplasia congenita (ORPHA:94068, frequent)
- COMP (cartilage oligomeric matrix protein): Pseudoachondroplasia (ORPHA:750, occasional)
- CSGALNACT1 (chondroitin sulfate N-acetylgalactosaminyltransferase 1): skeletal dysplasia, mild, with joint laxity and advanced bone age (OMIM:618870, 2/2)
- DYM (dymeclin): Dyggve-Melchior-Clausen disease (OMIM:223800, 1/2)
- FGFR3 (fibroblast growth factor receptor 3): Achondroplasia (ORPHA:15, occasional)
- FIG4 (FIG4 phosphoinositide 5-phosphatase): Yunis-Varon syndrome (OMIM:216340, 1/2)
- FLNB (filamin B): atelosteogenesis type III (OMIM:108721)
- GNPNAT1 (glucosamine-phosphate N-acetyltransferase 1): rhizomelic dysplasia, Ain-Naz type (OMIM:619598, 1/1)
- GNPTAB (N-acetylglucosamine-1-phosphate transferase subunits alpha and beta): mucolipidosis type II (OMIM:252500)
- GPX4 (glutathione peroxidase 4): spondylometaphyseal dysplasia, Sedaghatian type (OMIM:250220)
- IFT52 (intraflagellar transport 52): short-rib thoracic dysplasia 16 with or without polydactyly (OMIM:617102)
- INPPL1 (inositol polyphosphate phosphatase like 1): opsismodysplasia (OMIM:258480)
- MATN3 (matrilin 3): spondyloepimetaphyseal dysplasia, matrilin-3 type (OMIM:608728)
- NANS (N-acetylneuraminate synthase): spondyloepimetaphyseal dysplasia, Genevieve type (OMIM:610442)
- PAM16 (presequence translocase associated motor 16): autosomal recessive spondylometaphyseal dysplasia, Megarbane type (OMIM:613320, 4/4)
- PTH1R (parathyroid hormone 1 receptor): Eiken syndrome (OMIM:600002, 1/1)
- RAB33B (RAB33B, member RAS oncogene family): Smith-McCort dysplasia 2 (OMIM:615222, 1/1)
- SLC26A2 (solute carrier family 26 member 2): atelosteogenesis type II (OMIM:256050)
- SLC35D1 (solute carrier family 35 member D1): schneckenbecken dysplasia (OMIM:269250, 1/1)
- TRIP11 (thyroid hormone receptor interactor 11): Odontochondrodysplasia 1 (OMIM:184260)
- TRPV4 (transient receptor potential cation channel subfamily V member 4): spondylometaphyseal dysplasia, Kozlowski type (OMIM:184252, 4/6); Spondylometaphyseal dysplasia, Kozlowski type (ORPHA:93314, occasional); metatropic dysplasia (OMIM:156530, 1/2)
- WDR35 (WD repeat domain 35): short-rib thoracic dysplasia 7 with or without polydactyly (OMIM:614091)
- XYLT1 (xylosyltransferase 1): Desbuquois dysplasia 2 (OMIM:615777)
